AHR
Homo sapiens, Harmonizome dataset Pathway Commons Protein-Protein Interactions

aryl hydrocarbon receptor. This gene encodes a ligand-activated transcription factor involved in the regulation of biological responses to planar aromatic hydrocarbons. This receptor has been shown to regulate xenobiotic-metabolizing enzymes such as cytochrome P450. Its ligands included a variety of aromatic hydrocarbons. [provided by RefSeq, Jul 2008] (NCBI Entrez Gene Database, 196)

Link: http://www.ncbi.nlm.nih.gov/gene/196
Set type: interacting protein
Association: protein-protein associations from low-throughput or high-throughput protein-protein interaction data
Measurement: association by data aggregation

Genes (44):
- RBX1 (ring-box 1)
- CCNT1 (cyclin T1)
- XPO1 (exportin 1)
- NEDD8 (NEDD8 ubiquitin like modifier)
- ARNT (aryl hydrocarbon receptor nuclear translocator)
- DDB1 (damage specific DNA binding protein 1)
- CTNNB1 (catenin beta 1)
- FOXA1 (forkhead box A1)
- NCOA2 (nuclear receptor coactivator 2)
- DAP3 (death associated protein 3)
- SUMO2 (small ubiquitin like modifier 2)
- TBP (TATA-box binding protein)
- GTF2F1 (general transcription factor IIF subunit 1)
- SRC (SRC proto-oncogene, non-receptor tyrosine kinase)
- RELA (RELA proto-oncogene, NF-kB subunit)
- PRKCA (protein kinase C alpha)
- NCOR2 (nuclear receptor corepressor 2)
- ESR1 (estrogen receptor 1)
- NFE2L2 (NFE2 like bZIP transcription factor 2)
- GTF2F2 (general transcription factor IIF subunit 2)
- STUB1 (STIP1 homology and U-box containing protein 1)
- EP300 (EP300 lysine acetyltransferase)
- RB1 (RB transcriptional corepressor 1)
- HSP90AA1 (heat shock protein 90 alpha family class A member 1)
- SMARCA4 (SWI/SNF related BAF chromatin remodeling complex subunit ATPase 4)
- UBC (ubiquitin C)
- NR2F1 (nuclear receptor subfamily 2 group F member 1)
- SP1 (Sp1 transcription factor)
- BRCA1 (BRCA1 DNA repair associated)
- AIP (AHR interacting HSP90 co-chaperone)
- NRIP1 (nuclear receptor interacting protein 1)
- MAF (MAF bZIP transcription factor)
- TAF6 (TATA-box binding protein associated factor 6)
- TBL3 (transducin beta like 3)
- CUL4B (cullin 4B)
- BMAL1 (basic helix-loop-helix ARNT like 1)
- NCOA1 (nuclear receptor coactivator 1)
- TAF4 (TATA-box binding protein associated factor 4)
- NCOA7 (nuclear receptor coactivator 7)
- IVNS1ABP (influenza virus NS1A binding protein)
- AR (androgen receptor)
- TAF9 (TATA-box binding protein associated factor 9)
- PTGES3 (prostaglandin E synthase 3)
- TAF7 (TATA-box binding protein associated factor 7)
